Organism: Caenorhabditis elegans
Source: Alliance of Genome Resources disease annotations
Evidence codes: IEA electronic annotation

Associated genes (2):
- prps-1 (ribose-phosphate diphosphokinase): implicated via orthology, IEA based on PRPS1 (Hsa), prps1a (Dre)
- W04G3.5 (Ribose-phosphate pyrophosphokinase N-terminal domain-containing protein): implicated via orthology, IEA based on PRS1 (Sce)

Disease: Charcot-Marie-Tooth disease X-linked recessive 5
A Charcot-Marie-Tooth disease X-linked that has material basis in loss-of-function mutation in the PRPS1 gene on chromosome Xq22.
Identifier: DOID:0110210
Synonyms: CMT5X; CMTX5; Familial opticoacoustic nerve degeneration and polyneuropathy; Optic atrophy, hearing loss, and peripheral neuropathy, autosomal recessive; Optic atrophy, neural deafness, and distal neurogenic amyotrophy; Optic atrophy, polyneuropathy, and deafness
Parent terms: is a Charcot-Marie-Tooth disease type X; is a cortical deafness; is a X-linked recessive disease; is a Hereditary Optic Atrophies; is a atrophic muscular disease
